Echovirus E18 full_polyprotein 1..2189
Homo sapiens, Enrichr library Virus-Host PPI P-HIPSTer 2020

Set type: human proteins that interact, or are predicted to interact, with a virus or viral protein
Resource: http://phipster.org/

Genes (101):
APOH APP ARHGEF4 ATM ATP1B1 BAG3 BRCA1 C1R C1S C2 C3 C4BPA C6 CD46 CD55 CD8A CDK2 CFB CFH CFHR1 CFHR2 CFHR3 CFHR4 CFHR5 CMAS
CR2 CSMD1 CSMD2 CSMD3 CSNK2A1 CSNK2A2 CTNNB1 CUL1 CUL4B EGFR EIF2A ELAVL1 EP300 ESR1 F13B F2 FBLN7 FN1 FRK GABBR1 GRB2 GSK3B ICAM1 ICAM4 ITGA4
ITSN1 LILRB1 LILRB2 MAP3K2 MASP2 MDM2 NMT1 NOTCH1 NPM1 PAPPA2 RAD23B SELE SELL SELP SEZ6 SEZ6L SEZ6L2 SFN SMURF1 SOS2 SQSTM1 SRC SRMS SRPX STAT1
STAT3 SUMO2 SUSD4 SVEP1 TARS1 TERF1 TERF2 TP53 TPO TRIB3 TRIM28 TTN TUBA1A UBC UBD VARS1 VCAM1 VCAN VHL VSTM2B YWHAB YWHAE YWHAG YWHAH YWHAQ
YWHAZ
